GO term: negative regulation of canonical NF-kappaB signal transduction
Species: Aspergillus nidulans FGSC A4
Database: Gene Ontology annotations
Description: Any process that stops, prevents, or reduces the frequency, rate or extent of a canonical NF-kappaB signaling cascade.
Identifier: GO:0043124
Synonyms: down regulation of I-kappaB kinase/NF-kappaB cascade; down-regulation of I-kappaB kinase/NF-kappaB cascade; downregulation of I-kappaB kinase/NF-kappaB cascade; inhibition of I-kappaB kinase/NF-kappaB cascade; negative regulation of I-kappaB kinase/NF-kappaB cascade; negative regulation of I-kappaB kinase/NF-kappaB signaling
Parent terms: is a regulation of canonical NF-kappaB signal transduction; is a negative regulation of intracellular signal transduction
Regulates: negatively regulates canonical NF-kappaB signal transduction
Aspect: biological process
Evidence codes: IEA electronic annotation

Genes annotated directly (1):
- ANIA_06308 (uncharacterized protein): involved in, IEA
